negative regulation of pyruvate decarboxylation to acetyl-CoA
Canis lupus familiaris, Gene Ontology annotations

Any process that stops, prevents or reduces the frequency, rate or extent of the chemical reactions and pathways resulting in the formation of acetyl-CoA from pyruvate. In most organisms, this pathway links glycolysis to the TCA cycle, by a series of three reactions carried out by a multisubunit complex called the 'pyruvate dehydrogenase complex', even though pyruvate dehydrogenase activity describes only one of those reactions.

Identifier: GO:0160218
Synonyms: negative regulation of acetyl-CoA biosynthetic process from pyruvate
Parent terms: is a regulation of pyruvate decarboxylation to acetyl-CoA; is a negative regulation of acetyl-CoA biosynthesis
Regulates: negatively regulates pyruvate decarboxylation to acetyl-CoA
Aspect: biological process
Evidence codes: IEA electronic annotation

Genes annotated directly (2):
- PGK1 (phosphoglycerate kinase 1): involved in, IEA
- SIRT4 (sirtuin 4): involved in, IEA
